Relations of Homo sapiens ZNF512B in curated interaction databases, through Pathway Commons

ZNF512B interacts with AJUBA (IntAct/BioGRID) [PMID 32296183]; ANAPC15 (IntAct/BioGRID) [PMID 26496610]; ANKLE2 (IntAct/BioGRID) [PMID 15231748]; ANKRD28 (BIND/IntAct/BioGRID) [PMID 15231748]; AP1G1 (BIND/IntAct/BioGRID) [PMID 15231748]; APEX1 (BioGRID) [PMID 34079125]; APLP2 (BIND/IntAct/BioGRID) [PMID 15231748]; AR (IntAct/BioGRID) [PMID 33640491]; ARID4B (BioGRID) [PMID 24981860]; ASF1A (BioGRID) [PMID 34079125]; ATRX (BIND/IntAct/BioGRID) [PMID 15231748]; BANP (IntAct/BioGRID) [PMID 32296183]; BCL11A (BioGRID) [PMID 24981860]; BPTF (BioGRID) [PMID 24981860]; BRD1 (BIND/IntAct/BioGRID) [PMID 15231748]; BRMS1L (BioGRID) [PMID 24981860]; BTBD2 (IntAct/BioGRID) [PMID 15231748]; C11orf68 (IntAct/BioGRID) [PMID 32296183]; C17orf49 (BioGRID) [PMID 24981860]; CBX3 (BioGRID) [PMID 34079125]; CCDC71 (BioGRID) [PMID 34780483]; CCDC8 (BioGRID) [PMID 24711643]; CDC123 (BIND/IntAct/BioGRID) [PMID 15231748]; CDC14B (IntAct/BioGRID) [PMID 27880917]; CDK2AP1 (BioGRID) [PMID 24981860].
ZNF512B interacts with CENPA (BioGRID) [PMID 34079125]; CHAF1A (BioGRID) [PMID 24981860]; CHD3 (BioGRID) [PMID 24981860, 28977666, 33961781]; CHD4 (BioGRID) [PMID 24981860, 28977666, 32744500, 33961781]; COIL (BioGRID) [PMID 34079125]; CREBZF (BIND/IntAct/BioGRID) [PMID 15231748]; CTBP2 (BIND/IntAct/BioGRID) [PMID 15231748]; CUX1 (BioGRID) [PMID 33961781]; DCTN1 (BIND/IntAct/BioGRID) [PMID 15231748]; DDA1 (BioGRID) [PMID 37689310]; DDX23 (BioGRID) [PMID 34079125]; DDX27 (BIND) [PMID 15231748]; DDX3X (BIND/IntAct/BioGRID) [PMID 15231748]; DNAJC8 (BioGRID) [PMID 33957083]; DOT1L (BioGRID) [PMID 35850772]; DPM2 (BioGRID) [PMID 33961781]; DPY30 (BioGRID) [PMID 24981860]; DROSHA (IntAct/BioGRID) [PMID 15231748]; DVL3 (IntAct/BioGRID) [PMID 15231748]; EED (BioGRID) [PMID 24981860]; EHMT2 (BIND/BioGRID) [PMID 15231748, 20211142]; ELF5 (IntAct/BioGRID) [PMID 35140242]; ESR1 (IntAct/BioGRID) [PMID 21182205]; ESR2 (IntAct) [PMID 21182203]; EZH2 (BioGRID) [PMID 24981860].
ZNF512B interacts with FBL (BioGRID) [PMID 34079125]; FEV (IntAct/BioGRID) [PMID 35140242]; FHL3 (IntAct/BioGRID) [PMID 25416956, 26186194, 28514442, 31515488, 32296183, 33961781]; GAGE5 (BioGRID) [PMID 33961781]; GATAD1 (BioGRID) [PMID 24981860]; GATAD2A (BioGRID) [PMID 24981860, 33961781]; GATAD2B (BioGRID) [PMID 24981860, 33961781]; GLRX3 (BIND/IntAct/BioGRID) [PMID 15231748]; GOLGA2 (IntAct/BioGRID) [PMID 32296183]; GRN (BioGRID) [PMID 33961781]; H1-4 (IntAct/BioGRID) [PMID 30021884]; H2BC10 (IntAct/BioGRID) [PMID 25281560, 34079125]; H2BC4 (IntAct/BioGRID) [PMID 25281560, 34079125]; H2BC6 (IntAct/BioGRID) [PMID 25281560, 34079125]; H2BC7 (IntAct/BioGRID) [PMID 25281560, 34079125]; H2BC8 (IntAct/BioGRID) [PMID 25281560, 34079125]; H3-3A (BioGRID) [PMID 36089195]; H3-3B (BioGRID) [PMID 36089195]; H3C1 (IntAct/BioGRID) [PMID 25281560, 29568061, 34079125, 36089195]; H3C10 (IntAct/BioGRID) [PMID 25281560, 29568061, 34079125, 36089195]; H3C11 (IntAct/BioGRID) [PMID 25281560, 29568061, 34079125, 36089195]; H3C12 (IntAct/BioGRID) [PMID 25281560, 29568061, 34079125, 36089195]; H3C2 (IntAct/BioGRID) [PMID 25281560, 29568061, 34079125, 36089195]; H3C3 (IntAct/BioGRID) [PMID 25281560, 29568061, 34079125, 36089195]; H3C4 (IntAct/BioGRID) [PMID 25281560, 29568061, 34079125, 36089195].
ZNF512B interacts with H3C6 (IntAct/BioGRID) [PMID 25281560, 29568061, 34079125, 36089195]; H3C7 (IntAct/BioGRID) [PMID 25281560, 29568061, 34079125, 36089195]; H3C8 (IntAct/BioGRID) [PMID 25281560, 29568061, 34079125, 36089195]; H4C1 (BioGRID) [PMID 30804502, 33961781]; H4C11 (BioGRID) [PMID 30804502, 33961781]; H4C12 (BioGRID) [PMID 30804502, 33961781]; H4C13 (BioGRID) [PMID 30804502, 33961781]; H4C14 (BioGRID) [PMID 30804502, 33961781]; H4C15 (BioGRID) [PMID 30804502, 33961781]; H4C16 (BioGRID) [PMID 30804502, 33961781]; H4C2 (BioGRID) [PMID 30804502, 33961781]; H4C3 (BioGRID) [PMID 30804502, 33961781]; H4C4 (BioGRID) [PMID 30804502, 33961781]; H4C5 (BioGRID) [PMID 30804502, 33961781]; H4C6 (BioGRID) [PMID 30804502, 33961781]; H4C8 (BioGRID) [PMID 30804502, 33961781]; H4C9 (BioGRID) [PMID 30804502, 33961781]; HAT1 (BioGRID) [PMID 24981860, 33961781]; HDAC1 (IntAct/BioGRID) [PMID 23752268, 28514442, 33961781]; HDAC2 (BioGRID) [PMID 24981860]; HDHD2 (BioGRID) [PMID 33961781]; HEYL (BIND/IntAct/BioGRID) [PMID 15231748]; HJURP (BioGRID) [PMID 24981860]; HMGA2 (BioGRID) [PMID 36835656]; HMGXB4 (BioGRID) [PMID 24981860].
ZNF512B interacts with HNRNPH1 (BioGRID) [PMID 26760575]; HTATSF1 (BIND/IntAct/BioGRID) [PMID 15231748]; IL36RN (IntAct/BioGRID) [PMID 15231748]; INVS (IntAct/BioGRID) [PMID 15231748]; IRF8 (IntAct/BioGRID) [PMID 35140242]; KAT8 (BioGRID) [PMID 33961781]; KDM2A (BIND/IntAct/BioGRID) [PMID 15231748]; KDM3B (IntAct/BioGRID) [PMID 15231748]; KLF10 (BIND/IntAct/BioGRID) [PMID 15231748]; KLF12 (IntAct/BioGRID) [PMID 35140242]; KMT2B (BIND/IntAct/BioGRID) [PMID 15231748]; KPNA3 (BioGRID) [PMID 33961781]; KPNA4 (BioGRID) [PMID 33961781]; L1TD1 (IntAct/BioGRID) [PMID 15231748]; LAMB2 (BIND/IntAct/BioGRID) [PMID 15231748]; LHX1 (IntAct/BioGRID) [PMID 35140242]; LHX2 (IntAct/BioGRID) [PMID 35140242]; LHX3 (IntAct/BioGRID) [PMID 35140242]; LIN37 (BioGRID) [PMID 24981860]; LIN52 (BioGRID) [PMID 24981860]; LIN9 (BioGRID) [PMID 24981860]; LMNA (BioGRID) [PMID 34079125]; LMNB1 (BioGRID) [PMID 34079125]; LZTS2 (IntAct/BioGRID) [PMID 15231748]; MBD1 (BIND/BioGRID) [PMID 15231748, 20211142].
ZNF512B interacts with MBD2 (BioGRID) [PMID 24981860, 33961781]; MBD3 (IntAct/BioGRID) [PMID 24981860, 25123934, 33961781]; MDFI (IntAct/BioGRID) [PMID 32296183]; MEN1 (BioGRID) [PMID 35850772]; MEOX2 (BioGRID) [PMID 32296183]; MTA1 (IntAct/BioGRID) [PMID 24981860, 26186194, 28514442, 33961781]; MTA2 (BioGRID) [PMID 24981860, 33961781]; MTA3 (BioGRID) [PMID 24981860, 33961781]; MTF2 (BioGRID) [PMID 24981860]; MTUS2 (IntAct/BioGRID) [PMID 32296183]; MYBL2 (BioGRID) [PMID 24981860]; MYCN (BioGRID) [PMID 35013218]; MYH10 (BIND/IntAct/BioGRID) [PMID 15231748]; NAA40 (BioGRID) [PMID 33916271]; NACC1 (IntAct/BioGRID) [PMID 32296183]; NIBAN2 (IntAct/BioGRID) [PMID 15231748]; NSD2 (BioGRID) [PMID 31248990]; NUP50 (BioGRID) [PMID 34079125]; OS9 (BIND/IntAct/BioGRID) [PMID 15231748]; PAPPA2 (BIND/IntAct/BioGRID) [PMID 15231748]; PARP1 (BioGRID) [PMID 34079125]; PAX6 (IntAct/BioGRID) [PMID 35140242]; PBRM1 (IntAct/BioGRID) [PMID 15231748]; PDE4DIP (IntAct/BioGRID) [PMID 15231748]; PEG10 (IntAct/BioGRID) [PMID 15231748].
ZNF512B interacts with PHF1 (BioGRID) [PMID 24981860]; PIAS4 (IntAct/BioGRID) [PMID 15231748]; PLCG2 (IntAct/BioGRID) [PMID 15231748]; PLEKHA4 (BioGRID) [PMID 31091453]; POLR1E (BioGRID) [PMID 34079125]; POLR1G (BioGRID) [PMID 34079125]; PPP1R15A (BIND/IntAct/BioGRID) [PMID 15231748]; PTPN3 (BIND/IntAct) [PMID 15231748]; PTPRF (BIND/IntAct/BioGRID) [PMID 15231748]; PWWP2A (BioGRID) [PMID 24981860]; RABEP1 (IntAct/BioGRID) [PMID 32296183]; RAPGEF2 (IntAct/BioGRID) [PMID 26496610]; RBBP4 (IntAct/BioGRID) [PMID 24981860, 27705803, 33961781, 35271311, 37689310]; RBBP7 (IntAct/BioGRID) [PMID 26186194, 28514442, 33961781]; RHOV (BioGRID) [PMID 31871319]; RPL31 (BioGRID) [PMID 34079125]; RPS27A (BIND/BioGRID) [PMID 15231748]; RPS6 (BioGRID) [PMID 34079125]; RPTOR (BioGRID) [PMID 25940091]; RSPH1 (IntAct) [PMID 35914814]; SAP130 (BioGRID) [PMID 24981860]; SAP30 (BioGRID) [PMID 24981860]; SDF4 (BIND/IntAct/BioGRID) [PMID 15231748]; SHPRH (BioGRID) [PMID 24981860]; SIAH1 (IntAct/BioGRID) [PMID 25416956].
ZNF512B interacts with SIN3A (BioGRID) [PMID 24981860]; SIN3B (BioGRID) [PMID 24981860]; SLX4 (BioGRID) [PMID 37071664]; SMAD1 (BIND/IntAct/BioGRID) [PMID 15231748]; SMARCA1 (BioGRID) [PMID 24981860]; SMARCA5 (BioGRID) [PMID 24981860]; SMYD2 (IntAct) [PMID 17353931]; SNX27 (BioGRID) [PMID 33961781]; SPTBN1 (BIND/IntAct/BioGRID) [PMID 15231748]; SUDS3 (BioGRID) [PMID 24981860]; SUPT5H (IntAct/BioGRID) [PMID 15231748]; SUZ12 (BioGRID) [PMID 24981860]; TERF2IP (BioGRID) [PMID 34079125]; TFAM (BioGRID) [PMID 32877691]; TGM2 (IntAct/BioGRID) [PMID 15231748]; TNIP2 (BioGRID) [PMID 27609421]; TNKS2 (IntAct/BioGRID) [PMID 15231748]; TOM1 (BIND/IntAct/BioGRID) [PMID 15231748]; TOX4 (IntAct/BioGRID) [PMID 15231748]; TPP2 (BioGRID) [PMID 33961781]; TRAF1 (IntAct/BioGRID) [PMID 25416956, 31515488, 32296183]; TRAF4 (BIND/IntAct/BioGRID) [PMID 15231748]; TRIM36 (BioGRID) [PMID 34079125]; TRIM67 (BioGRID) [PMID 36215168]; UBA5 (IntAct/BioGRID) [PMID 26496610].
ZNF512B interacts with UBE2A (IntAct/BioGRID) [PMID 26496610]; UBP1 (BioGRID) [PMID 33961781]; VHL (BIND/IntAct/BioGRID) [PMID 15231748]; VPS35 (BIND/IntAct/BioGRID) [PMID 15231748]; VPS41 (BIND/IntAct/BioGRID) [PMID 15231748]; VWF (BIND/IntAct/BioGRID) [PMID 15231748]; WAPL (BioGRID) [PMID 33961781]; XPC (IntAct/BioGRID) [PMID 15231748]; XRCC6 (BIND/IntAct/BioGRID) [PMID 15231748]; YES1 (BIND/IntAct/BioGRID) [PMID 15231748]; YY1 (IntAct/BioGRID) [PMID 35140242]; ZMYM2 (IntAct/BioGRID) [PMID 15231748]; ZMYND8 (BioGRID) [PMID 31753913]; ZNF143 (IntAct/BioGRID) [PMID 32296183]; ZNF330 (BioGRID) [PMID 34079125]; ZRANB1 (BioGRID) [PMID 35944360]; ZYX (IntAct/BioGRID) [PMID 32296183].